GO term: regulation of mitochondrial membrane permeability
Species: Arabidopsis thaliana
Database: Gene Ontology annotations
Description: Any process that modulates the frequency, rate or extent of the passage or uptake of molecules by the mitochondrial membrane.
Identifier: GO:0046902
Synonyms: regulation of transport across mitochondrial membrane
Parent terms: is a regulation of membrane permeability
Aspect: biological process
Evidence codes: IBA biological aspect of ancestor

Genes annotated directly: involved in, IBA (5):
AAC2 AAC3 PM-ANT ER-ANT1 AAC1
